# NAIF1 (nuclear apoptosis inducing factor 1)

Organism: Homo sapiens
Source: ChEA3 tissue library, colon
Content: genes co-expressed with the factor in samples of this tissue

Co-expressed genes (300):
PLD6, DCAF4L1, CENPL, ZNF669, ALKBH4, DNAH17, PHAF1, TMEM38A, AOC2, CAVIN4, ZKSCAN4, MFSD2B, DPF2, PTCD1, CNTF, DSTNP2, AC004381.6, ATP6V1E2, CFAP157, MTG2, RPUSD2, B3GNT4, TCAP, FKBPL, C16orf96,
KYAT1, AUNIP, MCF2, CCDC138, POLR3K, DAGLB, GRK4, ZSCAN2, ZNF689, C16orf95, OPRL1, OVGP1, CT45A11P, DDX28, FEM1A, GINS1, ZNF16, MAP4K2, XXBAC-BPG111L9.8, KANSL2, CHEK2, VPS33A, RP11-536C10.10, ATXN7L2, CDKN2D,
ISY1, ZNF668, KRT8P12, KDM2B, SNX22, TMEM81, PEX12, RADX, CNBD2, ZNF639, ASB6, SKA1, CHAF1B, ZNF425, THEM4, ZNF620, OSBP2, CWF19L1, IL27RA, ZGLP1, ZNF695, ZNF597, MED17, NUP93, MPIG6B,
USE1, SNIP1, CHRNA10, ARSK, ZBTB9, SUPV3L1, ZNF263, DBF4B, BLOC1S3, LA16C-60G3.8, RP11-147I3.1, QTRT2, MED26, FBXO5, DHX34, SENP3-EIF4A1, TGM1, UCP3, CLP1, ADPRHL1, PANX2, CCDC77, VWCE, CBX8, POLR1G,
EXOSC2, BCL7A, DEPDC4, EID2, LTB4R, ARHGAP19, HSF2, GINS3, ZNF616, EPHA8, TCEA1P4, SLC25A30, GPR179, PRSS30P, TSEN34, NLRP12, PCLAF, TIGD3, ZNF34, NDUFAF5, RNF8, DBIL5P, GPATCH3, UQCC4, KLB,
RUMY4, ZNF526, NT5M, TTC41P, DDX55, AC017104.4, SLC5A10, TIPIN, ARIH2OS, FAM53A, ACTR3B, COA8, MRM3, SLC22A16, TXK, CFAP45, GNMT, MCM2, ZMYND10, RP11-296E7.1, CTC-479C5.12, UNKL, ZSCAN21, CHRNA5, AP000580.1,
SCML2, WDR62, NELFA, POC5, CDK5R1, TFAP4, ISG20L2, SPC24, NUDT1, SKA2, TRNAU1AP, RABEPK, FAM234B, ABHD16B, GNB1L, NKRF, SLC5A5, DLX1, PMS2CL, MOCS3, DHODH, WDR76, PRPF3, C4orf46, SH3GL1P1,
NARF, RP11-573D15.1, TRIM11, MOBP, ZNF416, C19orf47, SLC19A1, ITPRIPL1, CACTIN, ZNF200, GPR83, RSPH10B2, WDR54, DBR1, CENPP, ERCC6L, RP11-235E17.2, PCNPP1, KIF18B, HSFX1, TIMM29, ZNF77, ZNF543, SPMAP1, CDKL3,
AANAT, HOXC11, SPACA9, KLHL15, RHEBL1, TBXA2R, DNAH10OS, DRC2, FAM216A, C1orf35, MORN4, LRRN3, SLCO5A1, HSF5, TMEM91, ANP32E, METTL22, KICS2, ATP8B3, MTPAP, NXPH1, KIF18A, PNO1, KBTBD7, THAP11,
SRRD, ANKRD13C-DT, HDIP1, ZNF714, CCDC78, HASPIN, GTSE1, RP11-472B18.1, RSPH6A, BIRC5, RINL, STKLD1, HAL, SNRNP35, TRUB2, VAX1, PLK4, POLG2, MRPS23, RP11-408P14.1, RPGRIP1, ZNF114, KCNT1, GOLGA6L10, BLMH,
AC004985.12, GFI1B, CEP76, KTI12, C3orf62, VPS18, PCGF6, TRIM59, HSPB9, FXN, POU5F1B, HROB, WNT10B, LRFN1, RRP15, FANCB, BCRP3, ZNF584, FBXO44, CCN6, P2RY11, DNAH10, LRWD1, TMEM79, FBXO43,
PPP2R3B, PRXL2C, C5AR2, FBXO42, BRIX1, HSCB, AZU1, TMPRSS9, RP11-1167A19.6, ZBTB39, ZNF7, LRRC43, TTC16, ABCB9, KCNJ14, TEX22, SMG8, MPP3, MGME1, ZCCHC8, CHST14, CORIN, DXO, THOC5, HAGHL
